# Rheaume et al.Nat Commun.33, Retina

Organism: Mus musculus
Source: CellMarker 2.0
Tissue: Retina
Condition: normal

Marker genes (25):
- 2810030D12Rik (RIKEN cDNA 2810030D12 gene): single-cell sequencing (PMID 30018341)
- Ccdc192 (coiled-coil domain containing 192): single-cell sequencing (PMID 30018341)
- Cd248 (CD248 antigen, endosialin): single-cell sequencing (PMID 30018341)
- Chrm5 (cholinergic receptor, muscarinic 5): single-cell sequencing (PMID 30018341)
- Cst12 (cystatin 12): single-cell sequencing (PMID 30018341)
- Ctxn3 (cortexin 3): single-cell sequencing (PMID 30018341)
- Ednrb (endothelin receptor type B): single-cell sequencing (PMID 30018341)
- Flnc (filamin C, gamma): single-cell sequencing (PMID 30018341)
- Gprc5b (G protein-coupled receptor, family C, group 5, member B): single-cell sequencing (PMID 30018341)
- Gsg1l (GSG1-like): single-cell sequencing (PMID 30018341)
- Guca1b (guanylate cyclase activator 1B): single-cell sequencing (PMID 30018341)
- H2-Eb1 (histocompatibility 2, class II antigen E beta): single-cell sequencing (PMID 30018341)
- Il1rapl2 (interleukin 1 receptor accessory protein-like 2): single-cell sequencing (PMID 30018341)
- Mybpc3 (myosin binding protein C, cardiac): single-cell sequencing (PMID 30018341)
- Pcsk9 (proprotein convertase subtilisin/kexin type 9): single-cell sequencing (PMID 30018341)
- Prph (peripherin): single-cell sequencing (PMID 30018341)
- S100b (S100 protein, beta polypeptide, neural): single-cell sequencing (PMID 30018341)
- Sat1 (spermidine/spermine N1-acetyl transferase 1): single-cell sequencing (PMID 30018341)
- Slc4a5 (solute carrier family 4, sodium bicarbonate cotransporter, member 5): single-cell sequencing (PMID 30018341)
- Spag5 (sperm associated antigen 5): single-cell sequencing (PMID 30018341)
- Spp1 (secreted phosphoprotein 1): single-cell sequencing (PMID 30018341)
- Tff3 (trefoil factor 3, intestinal): single-cell sequencing (PMID 30018341)
- Tmem255b (transmembrane protein 255B): single-cell sequencing (PMID 30018341)
- Tnxb (tenascin XB): single-cell sequencing (PMID 30018341)
- Ttc23 (tetratricopeptide repeat domain 23): single-cell sequencing (PMID 30018341)

Cell Ontology: CL:0000740
Papers: Single cell transcriptome profiling of retinal ganglion cells identifies cellular subtypes. Nature communications 2018 (PMID 30018341)
